microRNA set: GO0031464 cul4a ring ubiquitin ligase complex
Species: Homo sapiens
Database: miEAA, miRWalk GO mature

microRNAs (24):
- hsa-miR-103a-3p
- hsa-miR-106a-5p
- hsa-miR-106b-5p
- hsa-miR-149-5p
- hsa-miR-16-5p
- hsa-miR-186-5p
- hsa-miR-18a-5p
- hsa-miR-192-5p
- hsa-miR-193b-3p
- hsa-miR-215-5p
- hsa-miR-23b-3p
- hsa-miR-24-3p
- hsa-miR-26a-5p
- hsa-miR-26b-5p
- hsa-miR-30a-5p
- hsa-miR-30c-5p
- hsa-miR-3200-3p
- hsa-miR-320b
- hsa-miR-324-5p
- hsa-miR-521
- hsa-miR-615-3p
- hsa-miR-92a-3p
- hsa-miR-93-5p
- hsa-miR-941
